Organism: Homo sapiens
Source: ChIP-Atlas target genes
Method: ChIP-seq peaks within 1 kb of the transcription start site, averaged over public experiments; at most 1,000 genes are listed

Genes ranked by mean peak score (4):
MTRNR2L2, MTRNR2L8, RGPD2, RGPD1

Factor: PDHA1 (pyruvate dehydrogenase E1 subunit alpha 1)
